Organism: Mus musculus
Source: MSigDB 2026.2.Mm, Mammalian Phenotype Ontology

Members (9):
Tmprss3, Pou4f3, Fgfr1, Acan, Cys1, Slc12a7, Col11a1, Kcne1, Clrn1

Gene set: MP_ABSENT_COCHLEAR_OUTER_HAIR_CELLS
absence of the columnar outer hair sensory cells of the organ of Corti
Exact source: MP:0004403
